Compound: CHEMBL1555103
Species: Homo sapiens
Database: DSigDB
Evidence: PubChem bioassay activity

Targets (1):
- TSHR (thyroid stimulating hormone receptor): Potency 31.6228 uM
